# lytic vacuole organization

Organism: Homo sapiens
Source: Harmonizome dataset GO Biological Process Annotations 2023
Set type: biological process
Association: gene-biological process associations from curated gene annotations
Measurement: association by literature curation

A process that is carried out at the cellular level which results in the assembly, arrangement of constituent parts, or disassembly of a lytic vacuole. (Gene Ontology, GO_0080171)

Genes (37):
ABCA1, ACP2, ACP3, ACP4, AKTIP, ARSB, CLN3, CLN5, CLVS1, CLVS2, FHIP1B, GAA, GBA1, GNPTAB, GRN, HOOK1, HOOK2, HOOK3, HPS1, HPS4, LAMTOR1, LRRK2, LYSET, MBTPS1, MTOR,
MYO7A, NAGPA, PI4KB, SNAPIN, SPG11, TFEB, TMEM106B, TPCN2, TPP1, VPS18, ZFYVE26, ZKSCAN3

Link: http://amigo.geneontology.org/amigo/term/GO_0080171
